GO term: mitotic cleavage furrow formation
Species: Xenopus tropicalis
Database: Gene Ontology annotations
Description: Any cleavage furrow formation that is involved in mitotic cell cycle.
Identifier: GO:1903673
Parent terms: is a cleavage furrow formation; is a mitotic cytokinetic process
Aspect: biological process
Evidence codes: ISS sequence or structural similarity

Genes annotated directly (1):
- plk1 (polo like kinase 1): acts upstream of or within, ISS
